GO term: DNA binding, bending
Species: Bos taurus
Database: Gene Ontology annotations
Description: The activity of binding selectively and non-covalently to and distorting the original structure of DNA, typically a straight helix, into a bend, or increasing the bend if the original structure was intrinsically bent due to its sequence.
Identifier: GO:0008301
Synonyms: DNA bending activity; DNA bending involving DNA binding
Parent terms: is a DNA binding
Child terms with annotated genes: non-sequence-specific DNA binding, bending (3)
Aspect: molecular function
Evidence codes: IDA direct assay; IEA electronic annotation; ISS sequence or structural similarity

Genes annotated directly (4):
- HMGA2 (high mobility group AT-hook 2): enables, ISS
- HMGB1 (high mobility group box 1): enables, IDA PMID:8339930; IEA
- HMGB2 (high mobility group box 2): enables, IDA PMID:8339930; ISS; IEA
- HMGB3 (high mobility group box 3): enables, IDA PMID:8339930; IEA

Genes annotated directly: enables, IEA (7):
E1BMK2, F1MF42, F1N1P2, FOXC1, LOC112442552, TOP2A, TREX1

Further genes annotated to more specific terms (1):
- SAP30L (SAP30 like)
